Organism: Homo sapiens
Source: CellMarker 2.0
Tissue: Microvessel
Condition: normal

Marker genes (1):
- FCN3 (ficolin 3): experiment (PMID 34030460)

Cell type: Endothelial cell, Microvessel
Cell Ontology: CL:0000115
Papers: Integrated Single-Cell Atlas of Endothelial Cells of the Human Lung. Circulation 2021 (PMID 34030460)
